GO term: negative regulation of bicellular tight junction assembly
Species: Gallus gallus
Database: Gene Ontology annotations
Description: Any process that stops, prevents or reduces the frequency, rate or extent of tight junction assembly.
Identifier: GO:1903347
Synonyms: down regulation of tight junction assembly; down regulation of tight junction formation; down-regulation of tight junction assembly; down-regulation of tight junction formation; downregulation of tight junction assembly; downregulation of tight junction formation
Parent terms: is a negative regulation of cell junction assembly; is a regulation of bicellular tight junction assembly
Regulates: negatively regulates bicellular tight junction assembly
Aspect: biological process
Evidence codes: IEA electronic annotation

Genes annotated directly (2):
- A0A8V0YXK2: involved in, IEA
- ROCK2 (Rho associated coiled-coil containing protein kinase 2): involved in, IEA
